Organism: Homo sapiens
Source: Harmonizome dataset HMDB Metabolites of Enzymes
Set type: metabolite
Association: protein-metabolite associations by manual literature curation
Measurement: association by literature curation

Genes (42):
- PLA2G3 (phospholipase A2 group III)
- PLA2G2F (phospholipase A2 group IIF)
- ATP10B (ATPase phospholipid transporting 10B (putative))
- PLD1 (phospholipase D1)
- PLA2G5 (phospholipase A2 group V)
- PLSCR2 (phospholipid scramblase 2)
- PLTP (phospholipid transfer protein)
- ATP8B3 (ATPase phospholipid transporting 8B3)
- SELENOI (selenoprotein I)
- PLA2G2E (phospholipase A2 group IIE)
- ATP11C (ATPase phospholipid transporting 11C (ATP11C blood group))
- ATP10D (ATPase phospholipid transporting 10D (putative))
- PLA2G4B (phospholipase A2 group IVB)
- PLA2G12B (phospholipase A2 group XIIB)
- PLA2G4A (phospholipase A2 group IVA)
- ATP11A (ATPase phospholipid transporting 11A)
- ABHD4 (abhydrolase domain containing 4, N-acyl phospholipase B)
- PLA2G1B (phospholipase A2 group IB)
- PEMT (phosphatidylethanolamine N-methyltransferase)
- ATP11B (ATPase phospholipid transporting 11B (putative))
- PLA2G6 (phospholipase A2 group VI)
- PLD2 (phospholipase D2)
- PLSCR4 (phospholipid scramblase 4)
- PLSCR3 (phospholipid scramblase 3)
- PLD3 (phospholipase D family member 3)
- ATP8A2 (ATPase phospholipid transporting 8A2)
- ATP10A (ATPase phospholipid transporting 10A (putative))
- PISD (phosphatidylserine decarboxylase)
- PLA2G10 (phospholipase A2 group X)
- CEPT1 (choline/ethanolamine phosphotransferase 1)
- PEBP4 (phosphatidylethanolamine binding protein 4)
- ATP8B1 (ATPase phospholipid transporting 8B1)
- PLA2G2D (phospholipase A2 group IID)
- ATP8A1 (ATPase phospholipid transporting 8A1)
- PEBP1 (phosphatidylethanolamine binding protein 1)
- ATP9A (ATPase phospholipid transporting 9A)
- PLSCR5 (phospholipid scramblase family member 5)
- ATP8B2 (ATPase phospholipid transporting 8B2)
- ATP8B4 (ATPase phospholipid transporting 8B4 (putative))
- PLSCR1 (phospholipid scramblase 1)
- NAPEPLD (N-acyl phosphatidylethanolamine phospholipase D)
- PLD4 (phospholipase D family member 4)

Gene set: PE(20:3(5Z,8Z,11Z)/18:3(9Z,12Z,15Z))
Link: http://www.hmdb.ca/metabolites/HMDB09326
